Transcription factor: Foxa3 (forkhead box A3)
Species: Mus musculus
Database: DoRothEA, low-confidence levels D and E
Confidence scale: A (highest, curated) to E (lowest, predicted from motifs or co-expression)

Confidence D, positive mode of regulation (10):
Cyp3a16, Cyp3a59, Cyp3a41b, Cyp3a57, Cyp3a13, Cyp3a11, Cebpa, Cyp3a41a, Cyp3a25, Cyp3a44
